Organism: Homo sapiens
Source: Probes & Drugs

Targets (19):
- ADRA1A (adrenoceptor alpha 1A): cellular pActivity 4.89
- ADRA2A (adrenoceptor alpha 2A): agonist; cellular pActivity 5.45
- ADRA2B (adrenoceptor alpha 2B): cellular pActivity 7.17
- ADRA2C (adrenoceptor alpha 2C): cellular pActivity 7.28
- ADRB2 (adrenoceptor beta 2): cellular pActivity 4.0
- DRD1 (dopamine receptor D1): biochemical pActivity 5.33
- DRD2 (dopamine receptor D2): agonist; biochemical pActivity 6.25; cellular pActivity 7.58
- DRD3 (dopamine receptor D3): agonist; biochemical pActivity 8.55; cellular pActivity 8.88
- DRD4 (dopamine receptor D4): agonist; biochemical pActivity 7.94; cellular pActivity 8.09
- DRD5 (dopamine receptor D5): biochemical pActivity 5.33
- HRH1 (histamine receptor H1): biochemical pActivity 8.35
- HRH2 (histamine receptor H2): biochemical pActivity 5.41; cellular pActivity 6.14
- HRH4 (histamine receptor H4): biochemical pActivity 7.8
- HTR1A (5-hydroxytryptamine receptor 1A): agonist; biochemical pActivity 4.98; cellular pActivity 5.0
- HTR1B (5-hydroxytryptamine receptor 1B): cellular pActivity 5.46
- HTR2A (5-hydroxytryptamine receptor 2A): cellular pActivity 5.28
- HTR2B (5-hydroxytryptamine receptor 2B): biochemical pActivity 4.74
- HTR7 (5-hydroxytryptamine receptor 7): cellular pActivity 5.92
- SIGMAR1 (sigma receptor chaperone 1): biochemical pActivity 5.35

Compound: pramipexole
